# ASCL2 (achaete-scute family bHLH transcription factor 2)

Organism: Homo sapiens
Source: ChEA3 tissue library, retina
Content: genes co-expressed with the factor in samples of this tissue

Co-expressed genes (300):
DNAJA1P5, JKAMPP1, NEUROG3, RP11-780M14.1, RP11-95P9.1, RP5-1051D14.2, RPS8P6, CTB-179I1.2, RP11-93L14.1, RP11-82O2.2, AC000111.5, SPINK7, SNRPEP8, RP11-131K17.1, AC091069.1, AC000374.1, PPP3R2, RP11-441M10.1, RP11-408A13.2, CTB-179I1.1, NRBF2P4, PGBD4P3, RP11-87N24.1, RP11-648L3.1, RP11-98H4.4,
GJE1, YBX1P3, ANKRD26P4, RPL7L1P8, SCAND3P1, RP11-98H4.1, RP5-837I24.5, PHB1P13, AC000362.1, RP11-768G7.1, RP11-195B21.3, RP1-134O19.3, RP1-28C20.1, SNX18P4, RP11-1081K18.1, RP11-712B9.6, SAMM50P1, RP3-406A7.5, RP11-111F5.6, RP11-485C11.1, RP11-621K7.1, RP11-373N22.4, RP11-10G15.4, RP3-465N24.5, RP5-1155K23.4,
RP11-497H16.5, EQTN, RP11-598O12.1, SNX18P8, RP11-108M11.3, KCTD10P1, RP11-317F20.2, RPS3AP42, CHAT, HMGB1P41, RP11-70K10.2, IFNK, PROKR1, OR9A2, MRPS21P3, RP11-57B24.1, RP11-561G1.3, RP11-183E9.2, RP11-218C23.1, ST13P20, PCNAP1, RPL12P30, AC145141.1, RP11-759A9.2, CTD-2119L1.1,
NPM1P41, DDX10P1, ELOBP3, RP11-616L12.4, CTD-2146O16.1, AC004945.1, SGO1P1, RP11-744O11.2, RPS20P5, CTC-303L1.1, MED28P8, TAS2R43, RPL17P19, AC073109.2, NPY1R, RP11-474L23.3, RP11-432B6.1, NDUFB11P1, RP11-852E15.1, RP11-428L21.2, EIF4EP3, RP4-730K3.3, RP11-399F4.1, RPL21P32, HMGN2P30,
NDUFB4P2, PGAM1P9, COL6A6, RP11-144C15.2, RP11-342L8.2, UBE2L2, GS1-165B14.2, MBL2, RP11-174F8.1, RP11-3B12.4, STON1-GTF2A1L, RP11-299A16.1, CR848007.2, SMLR1, RP5-837I24.1, ATP6V1G1P4, GXYLT1P3, RP11-112L18.1, RP11-578O24.2, HSPD1P14, AC092642.1, AC098826.4, RP11-665C14.1, RP11-203L2.3, AC007000.10,
RP11-311B14.1, RPL7P17, SNRPGP18, FAHD2P1, VENTXP7, SLC2A3P2, PCDHB19P, BTF3P12, RP11-174C7.3, COX7CP1, RP11-486G15.1, ILF2P1, OR2L9P, RGS22, RP3-453I5.2, FOXP2, AC074367.1, LRRTM3, CTNNA3, RP11-20I6.1, RPL18P10, PCDHGB9P, RP11-146D12.6, RP11-327I22.3, PIGFP2,
THAP12P2, SNX18P9, CYCSP22, RP11-40C6.2, HBG2, TTC23L, RPL23AP16, BOLA2P3, RP11-116O11.2, AC006994.1, PRRT4, RP11-320L11.2, RP11-775L16.1, SCTR, ACTG1P18, RP11-65E10.1, NEUROG2, FNTAP2, RPL31P20, PCDHB3, SLC2A3P4, RP11-351I21.7, RPS4XP16, RP11-553D4.2, CYP2C61P,
RP11-159H10.4, RP11-119F7.3, CTD-2195M15.1, ANKRD20A2P, RP11-482L11.1, RP3-344J20.1, OTUD4P1, RP11-606P2.1, RP11-5K16.3, RP11-62L10.1, POM121L13P, OR7E89P, RP11-307F22.2, TRHR, OR9R1P, AP000857.2, RP11-10A7.1, RP11-427P5.2, CBX5P1, RP11-360O19.5, RP11-420H19.2, TPT1P10, AC130709.1, PHB1P6, RP5-1077B9.5,
NAT8, OR8K2P, NTAN1P2, TTPA, RFPL4AP5, BAZ2B, RP11-673D15.7, OR2X1P, PCDHB12, ACMSD, RP11-457D20.2, RP11-479A21.1, GRM8, GDI2P2, RP11-673D15.9, CWH43, TH, PCDHGB8P, TNPO1P1, ZNF704, AC007312.3, FRYL, RP1-209B5.2, NDUFB4P6, PHB1P7,
RPL23AP34, CTC-563A5.4, PRMT5P1, RP11-46A10.6, CCNB2P1, ADGRL3, MAEL, EEPD1, HES5, CCR9, RP1-97D16.1, TAF9BP1, P2RY12, RP11-299L17.1, RP11-75L1.6, RP11-142C4.4, RP3-354N19.3, PRDM13, CTAGE14P, SUMO4, BTNL2, RP11-73E6.2, GJA1P1, AP000889.1, RP11-445J14.1,
TMEM256P2, AC008280.1, ADH1A, RSU1P3, TET1, RP3-509I19.6, RP13-93L13.1, SPATA4, CNTLN, AC019070.1, FGF8, SLC6A3, KCNRG, RP11-12A20.4, CTD-2517O10.5, ZNF292, RP11-15B24.3, SUMO2P8, AC005752.10, HMX1, RP11-57B24.2, RP5-849H19.2, RP11-162G10.1, FAT3, GAPDHP42,
FGF10, HNRNPDP2, TEX47, RP11-380G5.3, UNGP3, CTC-470C15.1, RP11-144C15.1, RP11-611L7.2, ZNF300P1, HMGN2P38, H4C6, HCG27, RP11-61K20.1, AC092641.2, MSH4, SLCO5A1, PVRIG, ZNF454, RP11-488L18.3, RP11-1036F1.1, HLA-Z, RP11-124L9.6, RP11-335G20.7, TAS2R3, RP11-357G3.1
